Organism: Drosophila melanogaster
Source: Gene Ontology annotations
Aspect: biological process
Evidence codes: IMP mutant phenotype

Genes annotated directly (5):
- Akt (Akt kinase): involved in, IMP PMID:22759636
- mir-87 (mir-87 stem loop): involved in, IMP PMID:32764744
- mir-ban (bantam): involved in, IMP PMID:22759636
- Pten (Phosphatase and tensin homolog): involved in, IMP PMID:22759636
- ttk (tramtrack): involved in, IMP PMID:32764744

GO term: dendrite regeneration
The regrowth of dendrites in response to their loss or damage.
Identifier: GO:0031104
Parent terms: is a dendrite development; is a neuron projection regeneration
